Organism: Homo sapiens
Source: Gene Ontology annotations
Aspect: cellular component
Evidence codes: IEA electronic annotation; TAS traceable author statement

Genes annotated directly (3):
- LAMC2 (laminin subunit gamma 2): part of, TAS PMID:21421915
- LAMA5 (laminin subunit alpha 5): part of, TAS PMID:21421915; IEA
- LAMB2 (laminin subunit beta 2): part of, TAS PMID:21421915; IEA

GO term: laminin-522 trimer
A laminin complex composed of alpha5, beta2 and gamma2 polypeptide chains.
Identifier: GO:1990339
Synonyms: laminin-522; laminin-522 complex
Parent terms: is a laminin trimer
